phosphatidylinositol-3,4,5-trisphosphate 3-phosphatase activity
Arabidopsis thaliana, Gene Ontology annotations

Catalysis of the reaction: phosphatidylinositol-3,4,5-trisphosphate + H2O = phosphatidylinositol-4,5-bisphosphate + phosphate.

Identifier: GO:0016314
Synonyms: PI(3)P 3-phosphatase activity; PI(3,4,5)P3 3-phosphatase activity; PtdIns(3,4,5)P3 3-phosphatase activity
Parent terms: is a phosphatidylinositol trisphosphate phosphatase activity
Aspect: molecular function
Evidence codes: EXP inferred from experiment; IBA biological aspect of ancestor; IEA electronic annotation

Genes annotated directly (3):
- PTEN1 (Calcium/lipid-binding (CaLB) phosphatase): enables, EXP PMID:12368500; IEA; IBA
- PEN3: enables, IEA; IBA
- PEN2: enables, IEA; IBA
